Organism: Homo sapiens
Source: miEAA, miRTarBase mature

microRNAs (38):
- hsa-miR-93-5p
- hsa-miR-4758-3p
- hsa-miR-3189-5p
- hsa-miR-6837-5p
- hsa-miR-6893-3p
- hsa-miR-6784-3p
- hsa-miR-4664-5p
- hsa-miR-6748-5p
- hsa-miR-6751-5p
- hsa-miR-3692-5p
- hsa-miR-6849-3p
- hsa-miR-3135b
- hsa-miR-500b-3p
- hsa-miR-194-3p
- hsa-miR-6835-5p
- hsa-miR-4709-5p
- hsa-miR-4293
- hsa-miR-6862-3p
- hsa-miR-5580-5p
- hsa-miR-6764-5p
- hsa-miR-661
- hsa-miR-7110-5p
- hsa-miR-6741-5p
- hsa-miR-6852-5p
- hsa-miR-6803-5p
- hsa-miR-4685-5p
- hsa-miR-3136-3p
- hsa-miR-6752-5p
- hsa-miR-3918
- hsa-miR-370-3p
- hsa-miR-342-5p
- hsa-miR-637
- hsa-miR-6842-5p
- hsa-miR-1915-3p
- hsa-miR-1287-5p
- hsa-miR-5699-5p
- hsa-miR-1226-3p
- hsa-miR-7155-3p

microRNA set: ITPA
